GO term: sorbose reductase activity
Species: Candida tropicalis MYA-3404
Database: Gene Ontology annotations
Description: Catalysis of the reaction: D-glucitol + NADP+ = L-sorbose + H+ + NADPH. The reaction may occur, to a minor extent, in the reverse direction.
Identifier: GO:0032115
Parent terms: is a oxidoreductase activity, acting on the CH-OH group of donors, NAD or NADP as acceptor
Aspect: molecular function
Evidence codes: IEA electronic annotation

Genes annotated directly (1):
- SOU1 (Sou1p): enables, IEA
